# Rtp1

Organism: Mus musculus
Source: miEAA, miRTarBase mature

microRNAs (2):
mmu-miR-466f-3p, mmu-miR-467f
